Organism: Mus musculus (genes given as human orthologs)
Source: Harmonizome dataset MPO Gene-Phenotype Associations
Set type: phenotype
Association: gene-phenotype associations from phenotyping studies of knockout mice
Measurement: association by various assays depending on phenotype

Genes (158):
ADA, ADAR, AGT, AHR, AIP, ARF6, ARHGAP1, ARID3A, ARIH2, ATR, BAG1, BAG3, BCAR1, BCS1L, BMP5, BRD1, BSG, CASP8, CBFB, CCBE1, CCNG1, CES1, CHST14, CIAPIN1, CNOT3,
CRBN, CSHL1, CTHRC1, CXCL14, CXCR2, DEDD, DICER1, DNMT3B, DRD2, DUSP1, DYRK1A, EFEMP1, EIF2AK4, EIF3M, EIF6, EPO, EPOR, ERCC5, ERN1, FABP2, FABP5, FABP6, FLI1, G0S2, GAB1,
GATA1, GATA2, GHR, GLB1, GNMT, GPER1, GRB14, HGF, HIF1AN, HLX, IKBKB, IKZF1, JAK2, JARID2, JMJD6, JUND, JUP, KAT6A, KCNQ1OT1, KISS1, KISS1R, KITLG, KL, KLF1, KMT2A,
KRAS, LGR4, LHX2, LIG1, LSR, MAPK14, MAPK6, MAPK8IP1, MBD5, MBTD1, MDK, MDM2, MEIS1, MET, MGAT3, MSTN, MTHFD2, MYB, MYCN, NCOA3, NCOA6, NCOR1, NEGR1, NF1, NFE2L1,
NFE2L2, NODAL, PBRM1, PBX1, PDGFB, PLA2G1B, PNLIP, POU2F1, PREX1, PRL, PROX1, PSAP, PTN, PTPN11, RAF1, RB1, RCAN2, RDH10, RELA, RUNX2, RXRA, SELENBP1, SENP1, SERTAD2, SIAH1,
SIK3, SLC16A1, SLC20A1, SNORD50A, SNORD50B, SNX27, SOCS3, SOX17, SP3, SPEN, SPTBN1, SRA1, STARD10, STARD4, TACC3, TBX3, TCEA1, THRA, TKT, TMOD3, TNIP1, TP53, TSC1, TSC2, TTC7A,
WT1, WWOX, XBP1, XIRP2, XPA, YBX1, ZFPM1, ZFPM2

Set: small liver
reduced size of the liver (Mammalian Phenotype Ontology, MP_0000601)
Link: http://www.informatics.jax.org/searches/Phat.cgi?id=MP:0000601
